Organism: Homo sapiens
Source: UniBind robust binding sites (part 2 of 13)
Method: ChIP-seq peaks with a well-placed motif match, within 1000 bases of a transcription start site; from most of the collection's experiments

Genes with a site, most supported first, continued:
ENSG00000289587, AC011731.1, AC008543.3, ZFP82, DMRTC2, LYPD4, NKPD1, ENSG00000267265, GACAT3, LOC107985792, WDSUB1, ENSG00000232658, HSPE1, HSPE1-MOB4, IDH1, MIR375, CFAP65-AS1, ENSG00000178836, MTERF4, ENSG00000289253, AL158042.1, MACROD2, AL035420.1, ITGB2, ZDHHC8BP,
LOC124900481, CRYBB2, MAFF, AC023483.1, MKRN2, MRPS31P1, GXYLT2, C3orf38, LINC00901, ENSG00000274732, PIK3CA-DT, DCUN1D1, LPP, OPA1, EEF1A1P23, LINC02265, CXXC4-AS1, OTUD4, MAP9, AC025756.1, ARL15, ENSG00000288957, ENSG00000278965, FARS2-AS1, LINC01013,
PRR15, NOD1, MATCAP2, RNU6-565P, GNAI1, LINC03017, DOCK4, SPAM1, AC006008.1, FGL1, CSPP1, COPS5, OSR2, AC016877.3, EIF3E, SQLE, RIGI, ENSG00000236643, AL161731.1, FAM9B, ASB9, RN7SL144P, ENSG00000229388, SF3A3, PPIH,
FRRS1, S100A10, INTS3, CFAP45, MIR4259, ENSG00000287040, RABGAP1L, EPRS1, SNAP47, ENSG00000220585, CPEB3, ENSG00000289518, C11orf58, OR6Q1, NXF1, NXPE1, ENSG00000255760, RESF1, ENSG00000289229, PTPRR, SOCS2, SOCS2-AS1, LINC02410, ENSG00000215483, DLEU2,
LMO7, OSGEP, APEX1, METTL17, RABGGTA, AL096870.6, AL096870.8, HECTD1, AL365295.1, AL139021.1, MIR4708, AL162171.3, ENSG00000279140, SQOR, GABPB1, GABPB1-IT1, ENSG00000260657, NIFKP5, AC018946.1, ENSG00000258542, LOC105370987, LOC100128770, MT1E, MIR4521, AC104564.3,
BRCA1, CLTC, AC091271.1, GRB2, RNU6-638P, MYL12-AS1, RNU6-1131P, ENSG00000266256, ENSG00000273654, TMEM161A, KMT5C, ZNF460, ZNF460-AS1, AC104794.4, AC023137.1, ENSG00000232963, RNA5SP91, ENSG00000227992, STAT1, PARD3B, AC007666.2, SLC25A1, TBC1D10A, LINC01399, PACSIN2,
SEC13, RPL15, ENSG00000289130, NIFKP7, LRRC2, RPL17P17, RIOX2, TIMMDC1, ENSG00000272662, RCC2P4, ENSG00000206417, ENSG00000241202, SLC33A1, ENSG00000284952, LOC105374174, BCHE, EHHADH, MIR5588, LINC02026, SH3TC1, CORIN-AS1, ANKRD17, PPM1K, PPM1K-DT, BMPR1B,
NDST4, C4orf46, ENSG00000248925, PDCD6, PDCD6-AHRR, ENSG00000250106, RETREG1-AS1, TTC23L, TTC23L-AS1, AC008391.1, ENSG00000248884, MEF2C, CDKL3, CYSTM1, ENSG00000289368, PSMB9, TAP1, GSTA3, SNX14, PRR18, LOC107986669, AC006482.1, AC002456.1, LHFPL3, ATXN7L1,
BCAP29, IFT56, Metazoa_SRP, ZBTB10, SQLE-DT, MIR1204, IFNE, IFT74, CCDC107, RMRP, AL161782.1, ENSG00000233516, PHPT1, BMX, ENSG00000188459, RNA5SP512, ACOT7, MTHFR, EIF4G3, PNRC2, COL16A1, PSMB2, CYP4A11, LINC00853, TMEM167B,
TMEM167B-DT, MAB21L3, H2BC21, LAMC1, RGL1, ENSG00000227925, NDUFB1P2, LINC01682, ENSG00000227313, BMS1, SLC25A16, RNA5SP321, AL512662.2, CYP2E1, ENSG00000273908, ENSG00000277119, LINC01499, LINC02741, ENSG00000255007, KDM2A, ZC3H12C, DCPS, KDM5A, TMBIM6, MIRLET7IHG,
AC048341.2, BLTP3B-DT, C12orf76, LOC124900329, SIRT4, ZNF140, CRYL1, N4BP2L2, AL137060.3, MRPS31P5, TRAV3, MIA2, ENSG00000258469, PLEKHD1, AL157996.2, AC005520.5, NANOGP8, GCHFR, ENSG00000273674, AP4E1, AC092757.2, LACTB, SNORA24B, ST20-MTHFS, ENSG00000288604,
UNC45A, LOC124903567, RHOT2, BICDL2, AC004943.3, AC005304.1, DHRS13, RPL21P123, CDK12, ENSG00000265799, NBR1, ENSG00000267002, NFE2L1-DT, AKAP1, ENSG00000290039, HELZ, ENSG00000266473, WDR45B, ENSG00000289867, AC090220.1, PEAK3, DPY19L3, DPY19L3-DT, FFAR3, ZNF527,
SLC27A5, ENSG00000214657, RPL21P33, KDM3A, PNKD, SNHG17, SERINC3, STK4, LOC105372738, NCSTNP1, ENSG00000224144, ASCC2, PDXP, DENND6A, DENND6A-DT, AC112219.2, CEP97, RUVBL1, ENSG00000240033, TACC3, TMEM129, JAKMIP1, C4orf50, JAKMIP1-DT, ENSG00000250611,
CNOT6L, RNU6-469P, HERC5, LRIT3, LRBA, ANKRD31, RNF145, IL12B, AC008415.1, H4C2, H1-3, LINC01276, ROS1, RNU6-194P, MAP3K4-AS1, ENSG00000289838, ENSG00000223813, EIF4H, TRBJ1-4, TRBJ1-3, TRBJ1-5, TRBJ1-1, TRBJ1-2, PLPP5, RN7SKP85,
PTK2, AL133410.1, IARS1, TXN, PTPA, ENSG00000289084, ENSG00000289570, MAOA, ENSG00000236080, ENSG00000179101, VPS13D, AL137027.1, DMAP1, ZSWIM5, LINC02777, LAMTOR5-AS1, ENSG00000180867, RGS5, LOC127814295, NUF2, PBX1, ENSG00000230124, SMG7-AS1, LOC124904546, MTR,
AL645465.1, DHTKD1, CCDC6, HNRNPH3, ZNF503, HPSE2, HABP2, EEF1AKMT2, ENSG00000258539, AL161645.1, TSSC4, PPFIBP2, LOC124902629, ENSG00000289919, ZNF408, ARHGAP1, ATL3, C11orf52, DDX6, AP004609.3, POU2F3-AS1, KCNJ1, MIR3649, GABARAPL1, ALG10B,
SCN8A, RPS26, AC034102.3, NUP107, LOC100507250, ENSG00000289387, POLR3B, CORO1C, RNU4-32P, DDX55, UBC, ENSG00000249345, ENSG00000260910, ENSG00000289495, BRMS1L, AL162311.3, RPL21P8, ENSG00000259088, WDR20, THBS1, ENSG00000239465, COX5A, AC105137.2, AC090181.2, TICRR,
MIR4714, MEF2A, AC009065.7, ACSM1, MMP2, CFAP20, ENSG00000260927, FA2H, CHD3, RARA, AC018521.3, ABCA6, ABCA5, RPTOR, ENSG00000279613, AP002478.2, ENSG00000265888, DSC2, ENSG00000215492, NOL4, ZBTB7C, ZCCHC2, ENSG00000289543, AC018761.3, EPS15L1,
ENSG00000280171, ZNF529, ZNF529-AS1, ECH1, ENSG00000278999, C19orf73, LOC124904802, AC006116.9, ZNF550, AC012313.9, AC097517.1, ASAP2, CENPO, PTRHD1, AC009975.2, XPO1, ENSG00000230525, ENSG00000229131, RN7SL813P, GULP1, ENSG00000233766, KLF7, SEL1L2, ENSG00000226465, HM13,
AHCY, NORAD, AL117379.1, KRTAP13-2, LINC00945, CBR3-AS1, BCRP2, RNU6-564P, AC004832.4, AC004832.5, AC090946.1, THRB, TWF2, NEK4, ENSG00000240774, ISY1, ISY1-RAB43, ENSG00000288996, SELENOT, ENSG00000279305, MYNN, ATP11B, PPP2R2C, KLF17P2, TMPRSS11E,
HERC6, SMIM31, IL6ST, IL6ST-DT, DEPDC1B, ENSG00000287434, KCNN2, TNFAIP8, RNA5SP205, LINC00581, LEMD2, LOC105375070, FRK, AL590867.1, SOD2, HOXA11-AS, ENSG00000276496, MTURN, ZKSCAN1, COPS6, HBP1, WBP1LP1, ENSG00000279271, ENSG00000280453, ADAM7,
MAK16, GRHL2, GRHL2-DT, ENSG00000289048, ATP6V1C1, AP003550.1, AP000428.1, SMARCA2, MLLT3, CIMIP2B, OR2AM1P, ENSG00000229707, ENSG00000287750, ENSG00000249467, ENSG00000231750, WDR44, FIRRE, ENSG00000232725, DNAJC11, LINC01562, IFT25, TACSTD2, BTBD8, ENSG00000228504, LAMTOR5,
POLR3C, RNF115, CRCT1, PRCC, ENSG00000285665, LINC00272, SMG7, LOC124904668, DNAH14, CHRM3, ENSG00000289994, HACD1, ACBD5, ENSG00000233643, LINC00856, MARCHF5, LINC02624, TCF7L2, ENSG00000288933, TUB, TRIM44, LOC124902684, LINC02724, PGM2L1, AP001085.1,
MIR548AL, FZD4, FZD4-DT, TMEM25, WBP11, C12orf60, ARID2, AC125603.1, RPL35AP30, AC131212.1, UTP14C, PARP2, RPPH1, AL355075.4, SLC25A21, SLC25A21-AS1, ENSG00000251363, AL352979.4, MIR495, ENSG00000289862, PACS2, ATP10A, OIP5-AS1, USP3, IFT38,
MIR3935, PSME3IP1, AC009118.1, CMTM3, HSD11B2, AC009061.1, ZFHX3, ENSG00000287351, NLGN2, TMEM256, ENSG00000262481, COX10, COX10-DT, GRB7, ACBD4, ENSG00000264914, ENSG00000267162, SS18, AC091027.3, PIP5K1C, CALR, AC008507.2, LOC100133225, ENSG00000269253, PPP1R12C,
ZNF274, ENSG00000231655, SLC3A1, EVA1A, PROC, PTPN18, GCG, GRB14, LOC105373757, ENSG00000244301, GIGYF2, RPL17P11, MAVS, ZNF337, RALY-AS1, TOMM34, ADNP-AS1, ENSG00000197670, MC3R, GNAS, AL357033.3, SLX9, LINC01547, COL6A1, MIR548J,
SSUH2, ENSG00000265028, NKTR, KLHDC8B, RAD54L2, TWF2-DT, PTPRG, CBLB, LOC105374041, SEMA5B, EEFSEC, TM4SF18, ENSG00000226859, MIR28, NSD2, ENSG00000237170, RPL21P45, AC093725.2, AC096588.1, ENSG00000198277, ENSG00000251685, FAM47E, ENSG00000241411, ETFDH, LINC02199,
ENSG00000286970, ENSG00000248286, AC010387.1, AMACR, ENSG00000289791, ENSG00000249092, RNU6-480P, MAST4, ENSG00000251675, AC026780.1, LIX1, PROP1, ENSG00000287966, DDR1, ENSG00000231881, AFG1L, GOPC, ESR1, ZDHHC4, ITGB8, SUMO2P14, CYP51A1-AS1, PPP1R9A-AS1, SRPK2, MIR3666,
ENSG00000231210, ATP6V0E2, ATP6V0E2-AS1, SLC7A2, RHOBTB2, MIR3622B, MIR3622A, AC064807.2, NBN, AP001330.5, ENSG00000255105, LOC124902005, RNA5SP277, MIR1207, ADAMTSL1, ERCC6L2-AS1, ERCC6L2, LINC00474, SH3GLB2, ENSG00000231011, GPR34, SPIN4, TCEAL1, TSC22D3, IKBKG,
PARK7, RNU5E-4P, ENSG00000288982, ADPRS, MIR6079, NEXN-AS1, RPL7P10, LOC124904613, RN7SL333P, PRDX6-AS1, PRDX6, ZBTB37, GAS5, ENSG00000229399, PSEN2, JMJD4, AC022387.2, USP54, ANKRD1, ENSG00000232805, ENSG00000274691, PGAM1, LINC02709, RNA5SP335, ENSG00000279266,
MRPL16, MS4A12, FADS1, AP000821.1, GAPDH, ENSG00000290048, AC121338.2, ENSG00000289854, TSFM, ENSG00000243024, LIN7A, DUSP6, LINC01619, MRPL42, METAP2, LINC02453, TMPO, TMPO-AS1, HECTD4, TBX3, SRSF9, MIR5188, POMP, ENSG00000289569, CAB39L,
KPNA3, AL136301.1, ARHGEF7, CHMP4A, ENSG00000254692, PRPF39, PRPF39-DT, FNTB, IRF2BPL, C14orf132, ENSG00000271198, AL355836.3, BRF1, INO80, MAP2K1, LRRC49, SENP8, MYO9A, ARPIN, RN7SL346P, TRIDDENT, CPPED1, BCL7C, GOT2, ENSG00000259867,
ABR, AC004148.1, AC005324.5, AC104564.5, RPL27, AC027801.1, NME1-NME2, NME1, MARCHF10-AS1, ENSG00000125695, AC116025.2, AQP4-AS1, AC104985.1, AC100847.1, PHLPP1, NDUFS7, ENSG00000196826, ZNF564, MIR5684, CYP4F11, ENSG00000259242, ENSG00000289378, ZNF181, AC020910.5, ZNF575,
VASP, ZNF761, YIPF4, ZFP36L2, LINC01126, SPR, RPS24P6, PLEKHB2, AC105402.4, AC114760.2, GTF3C3, RAB17, GPR35, ENSG00000233806, RBL1, AL136172.1, AL109829.1, FAM3B, Z93930.3, FP325332.1, ENSG00000251322, BTD, RAB5A, EFHB, ENSG00000230807,
TGFBR2, AC096920.1, ARHGEF3, AC097358.2, CPNE4, ARMC8, TFDP2, FGFR3P4, TTC14, TTC14-DT, B3GNT5, ECE2, POLR2H, MAP3K13, AC007370.1, DTHD1, LOC124900774, MFSD8, ABHD18, ELMOD2, ENSG00000286256, ENSG00000249808, ENSG00000251062, RPL37, SLC38A9,
FNIP1, ENSG00000273217, DDX46, ARAP3, AC025437.2, BOD1, ENSG00000243664, DAAM2, CCND3, PTP4A1, ENSG00000233797, RNU6-117P, CCR6, AL121935.1, ENSG00000286507, SKAP2, HOXA-AS3, EEPD1, ANLN, VOPP1, TUBBP6, NIPSNAP2, POR, UFSP1, FIS1,
ST7-AS2, AHCYL2, PDIA4, CHPF2, RPS20, SNORD54, ENSG00000253603, ENSG00000233367, PSIP1, CCDC171, FRG1HP, PTCH1, RNU6-492P, RN7SL30P, NPDC1, ENSG00000225925, FUNDC2, MTCP1, GPR157, KIF1B, LINC01778, NFYC, CCDC24, LOC107984948, RNU5F-1,
AL445193.2, GADD45A, DNAJB4, AC103591.3, ENSG00000225938, RNVU1-19, AC253572.2, PRKAB2, AC242426.2, LOC124904411, RIIAD1, AL450992.1, PTPN14, AL355472.3, LINC01348, LOC105376381, AC067747.1, KIAA1217, EPC1, MARCHF8, SLC16A9, DDX50, LOC105378353, AC010997.3, ADRB1,
WDR11, WDR11-DT, CARS1, AC108448.3, SLC1A2, MS4A2, ENSG00000290061, NADSYN1, ARAP1, ARHGEF17, ENSG00000256098, OR2AT2P, CCDC82, MMP20, AP003170.3, TTC36-AS1, USP2-AS1, OR8G5, CRACR2A, ENSG00000283138, LINC02443, ZNF384, ENSG00000289303, STYK1, RNF41,
STAT6, RASSF3-AS1, RAB3IP, RASSF9, ENSG00000257512, ENSG00000257169, SLC25A3, APPL2, MTERF2, GPN3, FAM216A, KMT5A, ENSG00000279065, MTRF1, ENSG00000237585, LRRC63, MCF2L, LINC02280, CRIP2, ENSG00000259678, TRIP4, SMAD6, CHRNA5, JPT2, PRSS27,
ZG16B, AC010401.1, ZP2, NUPR1, AC135048.2, SLC38A7, LOC105371354, CRK, RILP, ENSG00000279040, CLUH, AC005696.1, ENSG00000289910, ENSG00000251537, WSB1, MIR4522, AC104984.5, LOC124900400, HEXIM1, AC142472.1, AC005921.2, SRSF1, ENSG00000266086, ENSG00000264630, CLUL1,
RPL21P127, AP005432.1, TCF4, SLC44A2, ILF3, MRPL34, GDF15, ZNF540, ENSG00000279407, AC010327.8, ZNF784, RSAD2, ENSG00000286829, CGREF1, LOC100505774, LINC02579, AC104777.1, MARCHF7, AC093639.1, LOC102606466, AL133331.1, ENSG00000232675, ENSG00000279253, SNORA71A, EYA2-AS1,
RBBP8NL, LINC01687, HEMK2, ENSG00000255568, HPS4, LARGE1, TEF, POLDIP3, Z93241.1, RNU12, AL121672.3, EPIC1, CRBN, ENSG00000227110, LINC00852, PPARG, RARB, LIMD1, NME6, ENSG00000289043, NPRL2, CYB561D2, ENSG00000272104, PDZRN3-AS1, GBE1,
TBC1D23, AC020651.2, RAB7A, IL20RB, PFN2, LINC00881, ENSG00000289409, AC068295.1, TFRC, DLG1, LETM1, NOP14, ENSG00000248515, FAM47E-STBD1, METAP1, CASP6, RNU6-205P, ENSG00000280352, RNU1-45P, RETREG1, NPR3, RNU6-923P, ELOVL7, AC108482.1, ENSG00000289462,
ELL2, STARD4-AS1, ENSG00000250956, ENSG00000275646, VTRNA1-1, ENSG00000292256, GRPEL2, ENSG00000285736, PDE6A, AL021918.5, GPX5, ENSG00000279076, ENSG00000286299, LOC128092253, SYNE1, RNASET2, ENSG00000249141, HOXA11, ENSG00000273961, ENSG00000278334, TAX1BP1, CRCP, ENSG00000290090, ENSG00000273341, ATP5MF,
ATP5MF-PTCD1, ENSG00000287011, PIP, TPK1, ENSG00000215311, ENSG00000225416, ENSG00000245281, LOC105379311, ZNF696, ENSG00000272172, GLDC, CNTLN, PLIN2, ARHGEF39, LOC101927234, QNG1, AL161729.2, AL161785.2, LCN9, INPP5E, MID1IP1, PGK1, ENSG00000252296, ENSG00000241418, GPR101,
AL590822.1, ENSG00000287828, ENSG00000238290, LZIC, NMNAT1, AL357140.2, PRDM2, S100PBP, YARS1, GJB3, ENSG00000272145, AKR1A1, FAAH, NDC1, AL592431.2, AC095032.2, CEPT1, DRAM2, PHGDH, NBPF17P, JTB, JTB-DT, TMEM79, SMG5, BLZF1,
NME7, ENSG00000233537, ARPC5, TSEN15, LEMD1, LINC00467, ENSG00000287033, AL356310.1, DUSP10, ENSG00000288674, MRPL55, AGT, DISC1-IT1, LGALS8, FRMD4A, ENSG00000285712, CTNNA3, DNAJC12, ANXA7, BMPR1A, AC067750.1, KIF11, AL157396.1, AL139241.1, MXI1,
PSTK, FAM53B, ABRAXAS2, STIM1, CAT, SLC39A13-AS1, MIR7155, GPR152, CABP4, ARRB1, SLC35F2, ENSG00000255286, MPZL3, MSANTD2, MSANTD2-AS1, ZNF123P, AC004803.1, C1RL-AS1, LRP6, BICD1, SLC11A2, CDK2, PMEL, AC025162.1, RASSF3,
RMST, ENSG00000256810, MIR2276, LOC105370174, DGKH, SUCLA2, DHRS12, ENSG00000231856, VPS36, SUGT1, SUGT1-DT, MIR4707, HOMEZ, VCPKMT, MAPK1IP1L, PPM1A, AKAP5, RN7SL108P, RPS6KL1, NDUFAF1, SHF, AC051619.8, MAP2K5, RPLP1, LMAN1L,
SIN3A, MTHFS, ZFAND6, HOMER2, C15orf40, ENSG00000288850, ENSG00000259404, ENSG00000259609, ENSG00000291062, DET1, ENSG00000173867, Z69720.1, GFER, MRTFB, ENSG00000233098, ENSG00000290395, AC022706.1, KRTAP3-3, ENSG00000267340, ENSG00000286732, ENSG00000289147, ENSG00000270870, CDC42EP4, MRPL58, AC015802.3,
AC127496.5, TBCD, ENSG00000176912, TYMS, CEP192, ENSG00000266969, LDLRAD4, ELP2, SLC39A6, ENSG00000288917, THOP1, NCLN, SH3GL1, RPL36, ZNF844, YJU2B, PGPEP1, GATAD2A, RPSA2, ZNF571, SLC1A5, RPS11, ZNF320, PRPF31, TFPT,
MIR7158, ENSG00000224361, SPRED2, AC092675.1, GCA, BBS5, ENSG00000251569, NFE2L2, INPP1, LOC101927687, FZD7, ENSG00000235013, ENSG00000274269, ENSG00000252096, ENSG00000231470, ENSG00000289848, LOC105372710, RNU6-123P, LTN1, CBR3, HLCS, YPEL1, ENSG00000249590, LINC00898, BHLHE40,
IQSEC1, GOLGA4, CDCP1, CCR2, ENSG00000236409, QRICH1, AC129803.1, ENSG00000288848, CP, ENSG00000241143, ENSG00000239941, AC104640.1, TMEM44, ENSG00000229334, MIR3137, NSG1, EVC, ADGRA3, PDS5A, RNU6-931P, FDCSP, GRSF1, PF4, SEC31A, AC104785.1,
AC093916.1, PRMT9, AC080078.1, TMA16, SORBS2, RAD1, BRIX1, ZBTB35, RN7SKP157, SREK1IP1, CWC27, SLC30A5, ENSG00000251366, CETN3, CETN3-AS1, CCDC112, ENSG00000249600, SRFBP1, ENSG00000230929, MARCHF3, SHROOM1, AC010251.1, STC2, HMGB3P22, LOC105375050,
TFEB, PHIP, AL356776.2, ENSG00000219702, TPBG, MIR2113HG, LANCL2, GALNT17, MIR4651, CD36, ADAM22, SRI, STEAP2-AS1, FZD1, NAMPT, NAMPT-AS1, CAPZA2, ENSG00000235945, ENSG00000290805, RNU4-74P, LOC155060, HTR5A, ESYT2, FAM86B3P, PCM1,
ENSG00000270255, DUSP4, MIR4469, PREX2, VPS13B, VPS13B-DT, LRATD2, PARP10, AK3, MAHAC, IFT74-AS1, GRHPR, ENSG00000276535, ACNATP, GFI1B, GLT6D1, LCN12, IGBP1, RNU6-972P, ENSG00000290323, TNFRSF4, SMIM1, RPS6KA1, KDF1, TRNAU1AP,
NCDN, KIAA0319L, CTPS1, GUCA2A, TMEM53, ARMH1, PRDX1, BEND5, ECHDC2, FYB2, AL035411.3, GNG12-AS1, RPF1, GTF2B, KCNA2, MAGI3, RSBN1, AL137856.1, AC239800.2, BOLA1, CDC42SE1, ADAR, AL138899.1, ATP1A4, ENSG00000289141,
RNU6-41P, ENSG00000228687, PKP1, AL360013.3, AL356108.1, ENAH, IBA57, LOC105373170, RPL10AP5, COX20, BX323046.2, BX323046.1, RPL35AP6, KLF6, COMMD3, COMMD3-BMI1, AL353600.1, ENSG00000283000, ZNF365, SIRT1, LIPA, CYP2C23P, C10orf88, ENSG00000289568, PKP3,
PTDSS2, RNH1, CD151, OR51F1, EIF3F, RRAS2, SAAL1, ENSG00000255254, AC068205.1, MADD, SELENOH, ENSG00000254732, MACROD1, MEN1, CDCA5, ZFPL1, TALAM1, OVOL1-AS1, AP002336.2, CHORDC1, DEUP1, MPZL2, ENSG00000280032, ERC1, ITFG2-AS1,
C1RL, BCL2L14, APOLD1, AC025031.4, LARP4, PDE1B, BLOC1S1, ENSG00000258311, ZC3H10, BAZ2A, SRGAP1, YEATS4, NR2C1, ENSG00000289510, GARIN6, GNPTAB, TCHP, PPP1CC, MPHOSPH9, PGAM5, TNFRSF19, SUPT20H, NUDT15, CDADC1, ENSG00000288743,
GGACT, RPL35P9, HAUS4, BCL2L2, RNU6-1261P, L2HGDH, ENSG00000288928, AC007686.3, GSTZ1, SPATA7, ZC3H14, TRIP11, MIR345, IGHV3-29, OCA2, ENSG00000259521, CTDSPL2, ENSG00000244879, TRPM7, LOC128092252, CLPX, SLC24A1, INTS14, ENSG00000243568, EDC3,
AC015871.7, ENSG00000254779, LOC105370947, TARS3, LOC124900372, TRAP1, LINC01569, C16orf89, GSPT1, HIRIP3, INO80E, MBTPS1, ENSG00000260018, AC135782.2, GABARAP, ENSG00000279641, SNORD118, RPL26, ENSG00000263809, ENSG00000288750, AC015908.2, ENSG00000289964, ALKBH5, GSDMA, PSMD3,
PRR15L, HOXB3, RNF43, MIR633, UBALD2, CYGB, AC015802.5, USP36, LINC01978, CARD14, AC139530.1, ENSG00000262660, MRPL12, AP001180.4, PCAT18, ARK2N, LOC105372107, ILF3-DT, CYP4F12, TPM4, LINC02965, ZBTB32, LGALS17A, PAFAH1B3, PRR19,
AKT1S1, ZNF611, RPS9, AC245052.1, ZNF581, AC108488.1, NBAS, LINC00486, EIF2AK2, CCDC88A, COMMD1, ENSG00000289463, LINC02946, IWS1, ZNF385B, ITGAV, NDUFS1, EEF1B2, ABCB6, ACKR3, ANKMY1, PSMF1, ENSG00000274949, LOC128706665, RIN2,
ENSG00000228234, LINC00308, URB1, ENSG00000256073, RPS5P3, DOP1B, ENSG00000205622, C2CD2, AP001625.2, ENSG00000283366, TMEM191A, MIF, MIR3199-1, MIR3199-2, PDGFB, ST13, SLC4A7, RBMS3, GPD1L, CLASP2, SLC25A38, ULK4, ENSG00000228350, GPX1, DAG1,
RBM6, IL17RD, MIR1284, ENSG00000288780, CD47, ZBTB20-AS4, LRRC58, BTNL12P, AC079841.2, ACAD9-DT, PPP2R3A, DIPK2A, RNU6-1233P, MCF2L2, NCBP2, NCBP2AS2, DLG1-AS1, ENSG00000287778, CPEB2-DT, TBC1D19, SLC30A9, NFXL1, RASSF6, CXCL2, ENSG00000289241,
C4orf36, LINC02432, ENSG00000250910, LIFR-AS1, FYB1, LOC124900192, SNCAIP-AS3, ENSG00000249400, PITX1-AS1, SPATA24, EIF4EBP3, ADRB2, ENSG00000254333, AC134043.2, ENSG00000253244, RUFY1, MAPK9, RANBP9, LINC02980, ENSG00000270761, RNU6-130P, SYNCRIP, ATG5, PPIL6, SMPD2,
TSPYL1, MAP3K5, PHACTR2, SASH1, AL133260.2, TMEM242, ENSG00000271040, AL606970.1, GPER1, INTS1, AC073333.1, AC006026.3, ENSG00000224322, BBS9, LINC03013, HSPB1, ENSG00000105793, ENSG00000280440, RPL7AP40, TECPR1, PLOD3, ENSG00000186676, ZNF398, AGAP3, GALNT11,
LMBR1, ENSG00000249898, VCPIP1, AC009812.1, DCSTAMP, NUDCD1, EBAG9, EBAG9UORF, AC100872.2, ENSG00000243402, RHPN1-AS1, EXOSC4, ENSG00000290230, SUGT1P1, ENSG00000288586, PAX5, FBXO10, SLC25A51, RFK, UBQLN1-AS1, NINJ1, AL353768.2, CNTRL, AL359636.2, AK1,
DPM2, UCK1, SSNA1, ANAPC2, ENSG00000225689, AL139287.1, MIR4251, LRRC47, USP48, HNRNPR, GPATCH3, PUM1, RNU5D-1, ENSG00000237163, GNG12, ADGRL2, EVI5, TTF2, RNVU1-27, VPS45, RNU6-1309P, C2CD4D, S100A2, UBAP2L, LTAP1,
LOC105371729, SUCO, DARS2, CENPL, DSTYK, C4BPB, ENSG00000227585, PARP1, GCSAML, OR13G1, ENSG00000288755, USP6NL-AS1, OLAH, YME1L1, MASTL, RNU6ATAC11P, GPRIN2, LOC283045, PPA1, CHST3, IFIT5, GPAM, SYT9-AS1, ENSG00000254418, LIN7C,
BDNF-AS, DCDC1, DDB2, OOSP3, AP001885.2, PPP6R3, P2RY6, TMEM135, AP003307.1, DIXDC1, LINC02762, SLC37A4, ENSG00000149557, ENSG00000257271, ITFG2, ENSG00000258325, ENSG00000255966, LINC00612, ETV6, GPRC5A, ERP27, AC022509.3, YARS2, AC087588.3, RNU6-834P,
ENSG00000258284, LIMA1, ATG101, AAAS, AGAP2-AS1, ENSG00000256083, CPM, KRR1, VEZT, LTA4H, GAS2L3, PRKAB1-AS1, NOC4L, DDX51, FBRSL1, ANKLE2, NUP58, AL590787.1, ENSG00000176124, TDRD3, MYH7, G2E3, ENSG00000258537, FERMT2, RPL36AP1,
RTN1, PRKCH, WDR89, LOC105370532, MIR4505, ZNF410, AL049780.2, LINC02352, DPH6, DPH6-DT, SPRED1, RMDN3, TMEM87A, GANC, RAB27A, CCPG1, PIERCE2, SMAD3-AS1, LOXL1, AKAP13, MESP1, ENSG00000259441, MAN2A2, ENSG00000289200, NR2F2,
AC015712.1, GCAWKR, WDR24, Z92544.2, AL133297.1, LOC105371046, HAGH, FAHD1, LOC105371062, MAZ, MIR762HG, MIR4519, RPGRIP1L, ENSG00000245694, ENSG00000280163, AC020978.4, TERF2, C17orf107, KRABD2, MFAP4, RPL17P43, AC130324.3, LNCMB1, RAD51D, ENSG00000261575,
ENSG00000291018, VEZF1, ENSG00000285897, USP32, INTS2, ACE, MFSD11, CABLES1, AQP4, MBD2, ENSG00000271313, DAZAP1, ZNF554, AC011471.2, ENSG00000230310, ZNF791, ZNF490, RBM42, PLD3, AC005392.3, CLPTM1, FBXO46, TBC1D17, KLK4, ENSG00000269388,
ZNF331, RN7SL104P, LDAH, FAM228B, ADGRF3, TRIM54, ENSG00000228590, SFXN5, LINC02611, TXNDC9, TSN, FAM168B, QTMAN, CYTIP, SLC38A11, FASTKD1, PDK1, ENSG00000225205, ENSG00000227241, ITPRID2, C2orf80, IKZF2, NHEJ1, AC114803.1, HDAC4-AS1,
AL110114.1, PDYN-AS1, SNRPB, PRNP, SPTLC3, SNX5, MGME1, TPX2, ENSG00000289492, SCAND1, ZNF335, EYA2, ENSG00000289895, ENSG00000287335, ABCC13, AJ009632.1, KRTAP13-5P, AC006946.3, DGCR8, SMTN, MICALL1, MIR4766, TTLL1, ARL8B, AC090957.1,
SATB1, ENSG00000228956, AZI2, ZCWPW2, RBMS3-AS3, LOC124900559, SLC22A14, DALRD3, ABHD14B, ENSG00000240777, RPL19P2, DNAH12, LINC00877, AC026100.1, TRMT10C, GRAMD1C, RPL10P7, CDV3, SRPRB, PLSCR2, MBNL1, RAP2B, CCNL1, B3GALNT1, TBL1XR1,
FXR1, SNHG33, SENP2, FLJ42393, TRMT44, HS3ST1, ENSG00000289761, ENSG00000284968, UBE2D3, AC004053.1, AP1AR, ENSG00000260526, LARP1B, ENSG00000288785, GUCY1A1, SCRG1, SNX25, SLC6A19, MRPL36, ENSG00000251131, DIMT1, IPO11, LINC02997, ARHGEF28, ENSG00000289924,
GGCTP1, PURA, AC008438.2, ENSG00000253348, LINC01411, AC008443.4, LOC124906551, ENSG00000285639, LNC-LBCS, AL031767.1, RPS10, RPS10-NUDT3, ZNF76, ADGRF4, TMEM14A, RNU6-1016P, KLHL32, MMS22L, ENSG00000289020, SNX3, ENSG00000286562, ENSG00000228624, WTAP, TBP, AC073957.1,
CCDC126, FAM221A, AC007285.2, FKBP9, STARD3NL, FASTKD4, ENSG00000290107, HUS1, CDK6, PRKRIP1, FOXP2, ING3, SMKR1, TMEM140, CREB3L2, RAB19, GSTK1, RNY1, GHET1, LOC105375587, LINC01022, MIR5707, CTSB, DEFB134, GFRA2,
ENSG00000253290, LOC105379342, ENSG00000253615, ATP6V1H, TCEA1, SOX17, BPNT2, MYBL1, RDH10-AS1, ENSG00000254105, AC103952.1, LOC124902076, INTS8, MTERF3, PTDSS1, ENSG00000246263, RNF139, RNF139-DT, ASAP1, ENSG00000283197, RHPN1, ZNF252P-AS1, ZNF252P, RCL1, MTND6P5,
AL135786.2, NFX1, TRBV23OR9-2, HINT2, ISCA1, ERP44, INVS, WDR31, WHRN, TNFSF15, FBXW2, B3GALT9, LRSAM1, ABL1, AL157938.2, EXD3, NOXA1, TAB3, XK, AIFM1, AL139234.1, OR13K1P, ISG15, MIR200B, MIB2,
SLC35E2B, RPL7P7, CLIC4, ENSG00000290006, RCC1, SRSF4, SERINC2, TRAPPC3, SLC2A1, SLC2A1-DT, MMACHC, CCDC163, AL391844.1, ELAVL4, LOC100652967, AL603840.1, USP1, JAK1, IFI44, TTLL7, MCOLN2, LMO4, ENSG00000223745, CLCC1, RBM15,
RBM15-AS1, RNU6-792P, LINC02884, CD101-AS1, RNVU1-2A, OTUD7B, POGZ, MRPL9, OAZ3, RPL34P5, EFNA4, EFNA4-EFNA3, RIT1, ARHGEF2, MRPL24, ENSG00000228917, TIPRL, RGS16, CTSE, RHEX, RNU5A-8P, TGFB2, ENSG00000232480, ENSG00000228536, ENSG00000288999,
TRIM11, CCSAP, TAF5L, TARBP1, TOMM20, TBCE, LOC124904559, FMN2, MIR1915, PCBD1, RN7SL284P, ENSG00000228683, RGR, SFXN3, ABLIM1, SFXN4, LDHA, DNAJC24, CD59, SNORD67, PACSIN3, OR5M1, CFL1, EFEMP2, PAAF1,
RAB30-DT, LOC100420680, PANX1, LOC124902744, CUL5, NPAT, ATM, PTS, ENSG00000235910, ROBO3, PRDM10, PRDM10-DT, ZBTB44, A2ML1, A2M-AS1, EPS8, ENSG00000250166, AC009509.2, SINHCAF, LINC02387, DENND5B, PPHLN1, ENSG00000278896, ENSG00000242041, SMAGP,
CALCOCO1, ZNF385A, AC079313.2, ENSG00000290754, ARHGAP9, RXYLT1, XPOT, TMBIM4, ENSG00000228144, IRAK3, HAL, ENSG00000257878, RPL17P37, AC087885.1, RNU4-2, DYNLL1, ANAPC5, RSRC2, KNTC1, ENSG00000226352, SKA3, MRPL57, HMGB1, ENSG00000261553, MIR92A1,
MIR20A, MIR18A, MIR19A, MIR19B1, MIR17, ENSG00000289878, CHD8, TRD-AS1, ENSG00000280129, NRL, PCK2, AL133372.2, STRN3, TMX1, PCNX4, PCNX4-DT, RPPH1-2P, RBM25, NEK9, VRK1, DIO3OS, ATP5MJ, IGHV4-28, IGHV4-30-2, NIPA2,
ENSG00000278621, ENSG00000137843, CHP1, MAPKBP1, MAP1A, ENSG00000259354, SLC27A2, TMOD3, POLR2M, DPP8, ENSG00000260165, ARNT2-DT, FANCI, FURIN, HBM, FLYWCH1, ZNF205, KIF22, ARMC5, LONP2, EXOSC6, TAT-AS1, C16orf46, ENSG00000245059, VPS53,
RAP1GAP2, RAP1GAP2-AS1, NLRP1, TTC19, ZSWIM7, ENSG00000289453, AC005562.1, ENSG00000248121, PNMT, ERBB2, PGAP3, ENSG00000267278, MRPL10, CDK5RAP3, RSAD1, SEPTIN4-AS1, TANC2, AMZ2, NUP85, ENSG00000265342, TBC1D16, DLGAP1, SCML2P1, AFG3L2, GATA6-AS1,
CTAGE1, MAPRE2, AC009704.3, HSBP1L1, ZNF57, LONP1, DNMT1, BRD4, CYP4F3, HSH2D, NWD1, ENSG00000266904, ZNF56P, FFAR2, AC092295.1, ZNF260, ZNF790, HIF3A, SNRNP70, DKKL1, SNORD35B, KCNC3, KLKP1, ZNF677, ZNF497,
ENSG00000268230, ENSG00000269054, ZNF837, ZNF324B, LOC100506474, MATN3, HS1BP3, SPAST, LTBP1, AC007684.2, PPP4R3B, LINC01805, PPP3R1, MOB1A, EIF5B, DDX18, RNU4ATAC, ENSG00000265451, MAP3K2, TANK, ENSG00000224467, DPP4, STK39, ATP5MC3, HOXD9,
LINC01117, ZC3H15, ANKRD44, AC069148.1, CCNYL1, DNAJB2, MRPL44, DIS3L2, ENSG00000237126, SDCBP2, STK35, PCSK2, AL359511.3, ENSG00000280229, BPIFA4P, SACK1D, AL161937.1, LINC01275, PMEPA1, RTEL1, SOD1, ENSG00000234509, IFNAR1, ENSG00000289238, ENSG00000253691,
HIRA, GGT5, ENSG00000230866, FBXO7, Z82244.2, SREBF2, CENPM, ENSG00000231711, ENSG00000182257, CRELD1, ENSG00000283563, ABHD5, SMARCC1, ENSG00000173366, PBRM1, GNL3, ATXN7, PDZRN3, CHMP2B, MIR3921, NFKBIZ, B4GALT4, WDR5B, WDR5B-DT, H1-10,
AC080128.2, ENSG00000240006, HPS3, ENSG00000289885, AC117394.2, SKIL, LINC00578, ENSG00000289385, XXYLT1-AS1, RNU6-621P, SH3BP2, CC2D2A, PI4K2B, POLR2B, LINC02380, UGT2B28, CSN1S1, RUFY3, GC, USO1, ANTXR2, PRKG2, CYP2U1-AS1, PABPC4L, ANAPC10,
ABCE1, ENSG00000285713, ZNF827, ARFIP1, TIGD4, AC074344.2, AC093840.2, TRAPPC11, RWDD4, ICE1, ICE1-DT, MIR4637, ENSG00000177738, ISL1-DT, F2RL1, AGGF1, ENSG00000285000, CCNH, ENSG00000285190, NR2F1, AC099509.2, STARD4, SEMA6A, AC114311.1, PITX1,
MIR5692C1, TGFBI, ENSG00000274934, ENSG00000277524, STING1, MAT2B, FGF18, ENSG00000253428, TMEM14C, TMEM14B, TMEM14B-DT, ENSG00000272162, H4C3, H2BC4, C6orf89, MRPS10, BICRAL, DNPH1, GCLC, MYO6, CYB5R4, ENSG00000283010, PREP, ENSG00000286084, RTN4IP1,
QRSL1, RWDD1, ENSG00000289304, HMGB1P13, ENSG00000236591, KATNA1, LOC645967, TFB1M, ELFN1-AS1, ENSG00000233830, GGCT, ENSG00000244480, RPS17P13, SUN3, UPP1, PSPH, CCT6A, ABHD11, SEMA3C, ENSG00000233491, RNU6-532P, DLD, AC073323.1, IQUB, TMEM229A,
ENSG00000280347, MEST, ENSG00000273297, NDUFB2, RNY3, ZNF282, DYNC2I1, AC100810.3, LINC02950, AC087269.3, AC090150.2, EPHX2, ELP3, POLB, RNU2-54P, LINC01607, WWP1, UQCRB, YWHAZ, KLF10, ENSG00000253320, AC087620.1, ENY2, ENSG00000245330, WASHC5,
MINCR, AC109322.1, CDC37L1, CDC37L1-DT, LOC100130801, FREM1, RPS6, KLHL9, FXN, ENSG00000285130, PRUNE2, AL354861.3, HSD17B3-AS1, EPB41L4B, PALM2AKAP2, C9orf152, ZNF483, KIAA1958, ENSG00000230185, ARPC5L, NUP214, CACFD1, RXRA, PPP1R26, PMPCA

Transcription factor: AR (androgen receptor)
